Organism: Homo sapiens
Source: ChEA3 tissue library, liver
Content: genes co-expressed with the factor in samples of this tissue

Co-expressed genes (300):
PHB1P5 RP11-707O23.5 RP11-157L3.11 ATP5MGL DNAJC8P1 NLRP9 RPLP1P11 RP11-346I3.2 ZKSCAN8P2 BSND RP11-68I18.2 H2AZP5 GOT2P5 RP11-97O12.3 RP11-618M23.1 LUZP6 RP11-440D17.2 FAAP24 RP11-96F8.1 RP1-267D11.1 RPF2P1 RP11-3B7.7 AC006539.6 RP11-442P12.2 RP11-98D18.7
KRT126P METTL18 FABP7P1 FTH1P27 RP1-152L7.8 RP5-892G5.2 SAP18P3 TAS2R4 DHRS4L1 PCDHA8 ARX RP11-241K18.2 AIMP1P1 PRLHR CCDC85A RPS26P45 MSS51 RP11-810D13.1 TRIM48 RP11-384C12.1 RP11-57C19.6 RPL23AP66 CA5BP1 RP11-512F24.1 FAM234B
RP11-223J15.2 RP3-405J10.2 RP11-72M10.4 RP11-31H5.1 AC006335.11 RP11-386G11.11 RP11-80N2.2 SUDS3P1 RP13-608F4.5 ISCA1P1 NDUFA3P4 CRX ZNF616 RP11-1281K21.3 NPIPA5 RP11-927P21.8 MRPL57P3 HNRNPCP8 OR7E158P RP11-882I15.1 BEX5 CTD-2349B8.1 RP11-802O23.4 RP11-497H16.8 NRTN
GPR82 AC007312.3 RP11-459D20.1 RP11-122G18.9 AC063976.2 SMPD2 TCHHL1 RPL21P4 CIBAR2 RP11-325E5.4 OR2S2 RP11-109L13.1 DDX53 RP11-89K10.2 RP11-430K21.2 SLC35G5 ZIK1 RP11-253I19.4 AC083899.1 CTC-422A18.1 AC005262.4 CTD-2110K23.1 RP1-290I10.2 POM121L9P TTF1
RP11-27I1.6 TMEM144 AC087350.1 RP1-149A16.16 ASCL4 MROH7 CYP4F36P OR5M14P RP11-126O22.10 RRAGB GRM3 RPL21P54 RP11-1348G14.1 KRT26 RP11-1016B18.1 C2CD3 RP11-757G14.3 SRR GLYCAM1 RP11-142L1.3 HMGB1P31 EIPR1 RP5-1107A17.2 LIN28AP2 LRRC37A5P
RP11-814E24.1 LYARP1 RP11-407N8.4 GPHRA RP4-673D20.6 CCDC174 RP11-311H10.7 HDX CHRNA1 EXOSC6 SPMIP5 CTD-3236F5.1 DHFR2 TSPYL3 KRTAP5-4 NUCLEOLINP1 PCDHB1 RNASEH1 RP11-184I16.3 ARHGAP44 TMA16P2 HNRNPA1P5 ZNF713 REM2 ELAVL1
OR2C1 RP11-732A19.1 HNRNPA1P3 RP13-225O21.5 ZNF3 NEK8 KXD1 SLC2A4 DCLRE1C PLCB1 RPS15AP16 ANKRD13D SERAC1 MRPL40P1 TRIML2 AC004019.10 RPL7AP64 SLU7 XXYLT1 RP11-433P17.1 DPRX ZNF284 ZNF414 MAGED4 AC003002.6
AC005517.3 RPS14P4 USP32P2 RP5-994D16.11 BBIP1 RPL3 AC006445.7 FAM110D RP11-612J15.3 SETP2 CATSPERQ RP11-358L22.2 ANKRD20A1 ZNF66 ETV1 GOLGA2P8 AC011998.2 VPS37C ZNF280B PPP3CA HPDL RASL11B RP11-435I10.5 LRRC4C COA6
GRIA4 PPIL6 AC017035.2 ADRB1 CELF5 SYT14 NDUFA3P1 RP11-146N23.1 RP5-828K20.1 RP11-43P5.1 FO538757.1 GCC1 RP11-301M17.1 DUSP15 KLHL30 STX8P1 FOXD4 RP11-488L18.6 PCNX2 RP11-93O17.2 STX5 C6orf136 PIGX RP11-460I13.6 ZRSR2P1
RP11-391L3.5 RPS2P45 HSFX2 ZNF738 HMGN1P14 CNKSR2 RP11-540D14.8 VAMP2 TBC1D3C DYNLT3P2 CACNA1A RP11-820K3.2 RP11-10I6.2 RP11-708H21.1 PARD6G MYO3B ERCC4 GLULP5 LDHAP2 CSF2RA CPLX4 CD3G CDKL1 UBTFL9 CTD-2501B8.1
KIAA1210 METTL9 ALX4 CYCSP35 RPGRIP1 RP11-814E24.3 PHC1 TBC1D30 ZNF682 CTD-2138O14.1 CYP2T3P RP5-1121H13.1 EYA1 HSPA8P14 TOX4 LRFN3 RP11-420L9.2 USF1 ZNF320 NAA40 CTD-2033A16.2 SLC26A4 SYS1-DBNDD2 FGF18 PDCD7
LLNLF-187D8.1 ZNF688 PDGFRL GTF2H2C KB-1247B1.1 USP11 RP11-46B11.2 CDC42SE1 NANOGP1 ANTKMT RP11-112L18.1 PHB1P19 AC107081.1 ZSCAN23 AC009506.2 ZNF778 CPA2 EIF2S2P2 CTD-2062F14.2 STAC ICA1L BNIP3P40 AMER1 OR7E148P RPL34P18

Transcription factor: ZNF821 (zinc finger protein 821)
